regulation of cellular protein localization (GO:1903827)
Caenorhabditis elegans, WormEnrichr library GO Biological Process 2018

Set type: genes annotated to a Gene Ontology biological process

Genes (9):
- atx-2 (Ataxin-2 homolog;Sm domain-containing protein)
- kgb-1 (GLH-binding kinase 1)
- ral-1 (small monomeric GTPase)
- spe-6 (Serine/threonine-protein kinase spe-6)
- ubc-13 (Ubiquitin-conjugating enzyme E2 13)
- ubc-9 (SUMO-conjugating enzyme UBC9)
- uev-1 (Ubiquitin-conjugating enzyme E2 )
- vhp-1 (Tyrosine-protein phosphatase vhp-1;protein-tyrosine-phosphatase)
- zyg-1 (putative serine/threonine-protein kinase zyg-1)
